# inclusion body myositis

Organism: Rattus norvegicus
Source: Alliance of Genome Resources disease annotations
Evidence codes: IEA electronic annotation

A myositis that is characterized by late onset of skeletal muscle inflammation, weakness, and atrophy with cytoplasmic granules and vacuoles in the muscle.

Associated genes (18):
- Myh7 (myosin heavy chain 7): implicated via orthology, IEA based on Mhc (Dme)
- Myh7b (myosin heavy chain 7B): implicated via orthology, IEA based on Mhc (Dme)
- Vcp (valosin-containing protein): implicated via orthology, IEA based on VCP (Hsa)
- Sod2 (superoxide dismutase 2): implicated via orthology, IEA based on SOD2 (Hsa)
- Csnk1a1 (casein kinase 1, alpha 1): marker via orthology, IEA based on CSNK1A1 (Hsa)
- Cd36 (CD36 molecule): marker via orthology, IEA based on CD36 (Hsa)
- Myh4 (myosin heavy chain 4): implicated via orthology, IEA based on Mhc (Dme)
- Myh13 (myosin heavy chain 13): implicated via orthology, IEA based on Mhc (Dme)
- Myh15 (myosin, heavy chain 15): implicated via orthology, IEA based on Mhc (Dme)
- App (amyloid beta precursor protein): implicated via orthology, IEA based on APP (Hsa)
- Tubg1 (tubulin, gamma 1): implicated via orthology, IEA based on TUBG1 (Hsa)
- Myh6 (myosin heavy chain 6): implicated via orthology, IEA based on Mhc (Dme)
- Fas (Fas cell surface death receptor): marker via orthology, IEA based on FAS (Hsa)
- Myh2 (myosin heavy chain 2): implicated via orthology, IEA based on MYH2 (Hsa)
- Dag1 (dystroglycan 1): implicated via orthology, IEA based on DAG1 (Hsa)
- Ccr2 (C-C motif chemokine receptor 2): marker via orthology, IEA based on CCR2 (Hsa)
- Clu (clusterin): implicated via orthology, IEA based on CLU (Hsa)
- Myh3 (myosin heavy chain 3): implicated via orthology, IEA based on Mhc (Dme)

Further genes annotated to more specific terms (14):
- Anxa11 (annexin A11)
- Egf (epidermal growth factor)
- Gne (glucosamine (UDP-N-acetyl)-2-epimerase/N-acetylmannosamine kinase)
- Hnrnpa1 (heterogeneous nuclear ribonucleoprotein A1)
- Hnrnpa1-ps20 (heterogeneous nuclear ribonucleoprotein A1, pseudogene 20)
- Hnrnpa2b1 (heterogeneous nuclear ribonucleoprotein A2/B1)
- Hnrnpa3 (heterogeneous nuclear ribonucleoprotein A3)
- Hnrnpab (heterogeneous nuclear ribonucleoprotein A/B)
- LOC100911361 (heterogeneous nuclear ribonucleoprotein A3-like)
- LOC120096281 (heterogeneous nuclear ribonucleoprotein A3-like)
- Msi1 (musashi RNA-binding protein 1)
- Msi2 (musashi RNA-binding protein 2)
- Psmc5 (proteasome 26S subunit, ATPase 5)
- Tnf (tumor necrosis factor)

Identifier: DOID:3429
Synonyms: Hereditary Inclusion Body Myopathy; HIBM; IBM; inclusion body myositides; sporadic inclusion body myopathy; sporadic inclusion body myositis
Parent terms: is a myositis
Child terms with annotated genes: inclusion body myopathy with Paget disease of bone and frontotemporal dementia (14); GNE myopathy (1); congenital myopathy 6 (8)
